# negative regulation of cell cycle (GO:0045786)

Organism: Danio rerio
Source: FishEnrichr library GO Biological Process 2018
Set type: genes annotated to a Gene Ontology biological process

Genes (27):
- brinp3b (BMP/retinoic acid inducible neural specific 3b)
- btg3 (BTG anti-proliferation factor 3)
- tp53 (tumor protein p53)
- ccsapb (centriole, cilia and spindle associated protein b)
- btg1 (BTG anti-proliferation factor 1)
- recql5 (RecQ helicase-like 5)
- cdkn1cb (cyclin dependent kinase inhibitor 1Cb)
- adcyap1b (adenylate cyclase activating polypeptide 1b)
- rnf167 (ring finger protein 167)
- dlg1a (discs large MAGUK scaffold protein 1a)
- brinp3a
- gper1 (G protein-coupled estrogen receptor 1)
- si:dkey-79d12
- dlg1b (discs large MAGUK scaffold protein 1b)
- brinp1 (BMP/retinoic acid inducible neural specific 1)
- cdk5rap1 (CDK5RAP1 mitochondrial tRNA methylthiotransferase)
- brinp2 (BMP/retinoic acid inducible neural specific 2)
- cdkn1ba (cyclin dependent kinase inhibitor 1Ba)
- btg4 (BTG anti-proliferation factor 4)
- scrib (scribble planar cell polarity protein)
- men1 (multiple endocrine neoplasia I)
- adcyap1a (adenylate cyclase activating polypeptide 1a)
- si:dkey-42i9
- btg2 (BTG anti-proliferation factor 2)
- c1ql4l (complement component 1, q subcomponent-like 4 like)
- cdkn1bb (cyclin dependent kinase inhibitor 1Bb)
- cdkn1ca (cyclin dependent kinase inhibitor 1Ca)
